GO term: P-type potassium transmembrane transporter activity
Species: Homo sapiens
Database: Gene Ontology annotations
Description: Enables the transfer of a solute or solutes from one side of a membrane to the other according to the reaction: ATP + H2O + K+(out) = ADP + phosphate + K+(in).
Identifier: GO:0008556
Synonyms: ATP-dependent potassium transmembrane transporter activity; K+-transporting ATPase activity; potassium transmembrane transporter activity, phosphorylative mechanism; potassium transporting ATPase activity; potassium-transporting ATPase activity; potassium-uptake-ATPase activity
Parent terms: is a potassium ion transmembrane transporter activity; is a P-type ion transporter activity; is a ATPase-coupled monoatomic cation transmembrane transporter activity
Child terms with annotated genes: P-type sodium:potassium-exchanging transporter activity (6); P-type potassium:proton transporter activity (3)
Aspect: molecular function
Evidence codes: IEA electronic annotation

Genes annotated directly: enables, IEA (6):
ATP1A4, ATP1A2, ATP1A3, ATP4A, ATP12A, ATP1A1

Further genes annotated to more specific terms (2):
- ATP1B1 (ATPase Na+/K+ transporting subunit beta 1)
- ATP4B (ATPase H+/K+ transporting subunit beta)
